Organism: Sus scrofa
Source: Gene Ontology annotations
Aspect: molecular function
Evidence codes: IBA biological aspect of ancestor; IEA electronic annotation; ISS sequence or structural similarity

Genes annotated directly (1):
- GMDS: enables, IEA; ISS; IBA

GO term: GDP-mannose 4,6-dehydratase activity
Catalysis of the reaction: GDP-alpha-D-mannose = GDP-4-dehydro-6-deoxy-alpha-D-mannose + H2O.
Identifier: GO:0008446
Parent terms: is a hydro-lyase activity
